mTOR/Mtor
Mus musculus, PTMsigDB

Category: kinase substrate sites curated by PhosphoSitePlus

Substrates and sites (55):
- Afap1 (actin filament associated protein 1): S666; S665; S669
- Ahnak (AHNAK nucleoprotein): S5525; S5553; S5536; T5571
- Akap11 (A kinase anchor protein 11): S987; T1092
- Akt1 (Akt serine/threonine kinase 1): S473
- Arhgap29 (Rho GTPase activating protein 29): S1040
- Atxn2l (ataxin 2-like): S32; T31
- Cdc42bpb (CDC42 binding protein kinase beta): S1692
- Chfr (checkpoint with forkhead and ring finger domains): S231
- Cux1 (cut-like homeobox 1): S882
- Ddx18 (DEAD box helicase 18): T101
- Dennd2b (DENN domain containing 2B): S42; S32; S30
- Dlg5 (discs large MAGUK scaffold protein 5): S1209
- Dpysl3 (dihydropyrimidinase-like 3): S522
- Ehmt2 (euchromatic histone lysine N-methyltransferase 2): S287
- Eif4ebp1 (eukaryotic translation initiation factor 4E binding protein 1): S64; T45; T69; T36
- Eif4ebp2 (eukaryotic translation initiation factor 4E binding protein 2): T41; T37
- Eif4g1 (eukaryotic translation initiation factor 4, gamma 1): T212
- Fasn (fatty acid synthase): T1029; T1033
- Flna (filamin, alpha): S1338
- Foxk1 (forkhead box K1): S427; S431
- Foxk2 (forkhead box K2): S389
- Fsaf1 (40S small subunit processome assembly factor 1): S67; T53
- Grb10 (growth factor receptor bound protein 10): S104; S103
- Igf2bp1 (insulin-like growth factor 2 mRNA binding protein 1): S181
- Irs1 (insulin receptor substrate 1): S635; S632; S307
- Irs2 (insulin receptor substrate 2): S616
- Jun (Jun proto-oncogene, AP-1 transcription factor subunit): T242; S246
- Larp1 (La ribonucleoprotein 1, translational regulator): S751; S743
- Lpin1 (lipin 1): S472; S106
- Map1b (microtubule-associated protein 1B): S1260; S1247
- Mcl1 (myeloid cell leukemia sequence 1): T144
- Mtor (mechanistic target of rapamycin kinase): S2481
- Nes (nestin): S919
- Nfatc4 (nuclear factor of activated T cells, cytoplasmic, calcineurin dependent 4): S170; S168
- Nfrkb (nuclear factor related to kappa B binding protein): S351
- Numa1 (nuclear mitotic apparatus protein 1): T1982; S1974; S1973
- Nup188 (nucleoporin 188): T1515
- Otud5 (OTU domain containing 5): S323; S332; S503
- Patl1 (protein associated with topoisomerase II homolog 1 (yeast)): T194
- Phldb1 (pleckstrin homology like domain, family B, member 1): S1007; S1009
- Phldb2 (pleckstrin homology like domain, family B, member 2): S17
- Polr2a (polymerase (RNA) II (DNA directed) polypeptide A): S1934
- Prkcb (protein kinase C, beta): T634
- Prkch (protein kinase C, eta): S642
- Ptpn13 (protein tyrosine phosphatase, non-receptor type 13): S1077; S1073
- Rc3h1 (RING CCCH (C3H) domains 1): S535
- Smcr8 (Smith-Magenis syndrome chromosome region, candidate 8 homolog (human)): S416
- Stat3 (signal transducer and activator of transcription 3): S727
- Stk4 (serine/threonine kinase 4): S438
- Szt2 (SZT2 subunit of KICSTOR complex): S3230
- Taf3 (TATA-box binding protein associated factor 3): S229
- Tbc1d10b (TBC1 domain family, member 10b): S643; S650; S647
- Topors (topoisomerase I binding, arginine/serine-rich): S1016
- Usp20 (ubiquitin specific peptidase 20): S134; S132
- Wipi2 (WD repeat domain, phosphoinositide interacting 2): S395
